# protein O-[N-acetyl]-glucosylation

Organism: Homo sapiens
Source: Biocyc, Enrichment Map gene sets

Genes (2):
OGA OGT

Identifier: PWY-7437
